microRNA set: SBNO1
Species: Homo sapiens
Database: miEAA, NPInter mature

microRNAs (21):
- hsa-miR-363-3p
- hsa-miR-25-3p
- hsa-miR-181c-3p
- hsa-miR-655-3p
- hsa-miR-32-3p
- hsa-miR-367-3p
- hsa-miR-493-3p
- hsa-miR-188-3p
- hsa-miR-181d-5p
- hsa-miR-218-1-3p
- hsa-miR-374c-5p
- hsa-miR-181a-3p
- hsa-miR-33a-3p
- hsa-miR-103a-2-5p
- hsa-miR-107
- hsa-miR-92a-1-5p
- hsa-miR-92b-3p
- hsa-miR-181b-5p
- hsa-miR-4262
- hsa-miR-33b-3p
- hsa-miR-323a-3p
